Relations of Homo sapiens TLR1 in curated interaction databases, through Pathway Commons

TLR1 interacts with ALDH16A1 (IntAct/BioGRID) [PMID 28514442, 33961781]; CNPY3 (IntAct/BioGRID) [PMID 28514442, 33961781]; COLEC12 (BioGRID) [PMID 33961781]; DERA (IntAct/BioGRID) [PMID 28514442, 33961781]; DHX36 (HPRD) [PMID 16482509]; EZH2 (BioGRID) [PMID 36517590]; HSP90B1 (HPRD) [PMID 11584270]; HSPD1 (HPRD) [PMID 16482509]; LRP6 (BioGRID) [PMID 33961781]; MAVS (IntAct/BioGRID) [PMID 28514442]; MUCL1 (BioGRID) [PMID 33961781]; PLXNB2 (IntAct/BioGRID) [PMID 28514442]; SIGLEC10 (IntAct) [PMID 25187624]; SIGLEC5 (IntAct) [PMID 25187624]; SIGLEC9 (IntAct) [PMID 25187624]; STK11IP (BioGRID) [PMID 33961781]; TBC1D24 (IntAct/BioGRID) [PMID 28514442]; TLR10 (IntAct/HPRD) [PMID 15728506, 23155421]; TLR2 (IntAct/BioGRID/HPRD) [PMID 12077222, 23155421]; TLR4 (BioGRID/HPRD) [PMID 11932926]; TLR5 (HPRD) [PMID 12600829]; TLR6 (IntAct/BioGRID) [PMID 23155421, 28514442, 33961781]; TLR9 (HPRD) [PMID 12600829]; TMEM214 (IntAct/BioGRID) [PMID 28514442, 33961781]; TMX1 (BioGRID) [PMID 33961781].
TLR1 interacts with TRAP1 (HPRD) [PMID 16482509].
TLR1 is in a complex with TLR10 (IntAct) [PMID 14681455, 33576548, 34180006]; TLR2 (IntAct/CORUM) [PMID 14681455, 17889651, 23430250, 33576548, 34180006].